tooth 3V
Danio rerio, Alliance of Genome Resources curated wild-type expression

Ceratobranchial 5 tooth which is posterior to tooth 2V and anterior to tooth 4V in the ventral tooth row.

Identifier: ZFA:0001145
Parent terms: is a ceratobranchial 5 primary tooth; part of ventral tooth row
Aspect: zebrafish anatomy

Genes expressed here (10):
- dlx3b (distal-less homeobox 3b): (Larval:Day 4, RNA in situ) PMID:16509892; (Larval:Protruding-mouth, RNA in situ) PMID:16509892
- cyp26b1 (cytochrome P450 family 26 subfamily B member 1): (Larval:Protruding-mouth, RNA in situ) PMID:25652838
- dkk1b (dickkopf WNT signaling pathway inhibitor 1b): (Larval:Protruding-mouth, RNA in situ) PMID:25339911
- gja1b (gap junction protein alpha 1b): (Larval:Day 4, RNA in situ) PMID:22253766; (Larval:Day 4, RNA in situ) PMID:17626277
- dlx4b (distal-less homeobox 4b): (Larval:Day 4, RNA in situ) PMID:16509892
- scpp5 (secretory calcium-binding phosphoprotein 5): (Larval:Day 4, RNA in situ) PMID:34690799
- dlx5a (distal-less homeobox 5a): (Larval:Protruding-mouth, RNA in situ) PMID:16509892; (Larval:Day 4, RNA in situ) PMID:16509892
- dlx2b (distal-less homeobox 2b): (Larval:Day 4, RNA in situ) PMID:22253766; (Larval:Day 4, RNA in situ) PMID:16509892; 2 more
- eve1 (even-skipped-like1): (Larval:Protruding-mouth, RNA in situ) PMID:15254906; (Larval:Days 7-13, RNA in situ) PMID:15254906
- sp7 (Sp7 transcription factor): (Larval:Day 4, RNA in situ) PMID:22253766; (Larval:Protruding-mouth, RNA in situ) PMID:22253766
